Pathway: BIOCARTA_BCR_PATHWAY
Species: Rattus norvegicus
Database: MSigDB C2, Enrichment Map gene sets
Note: members projected from human orthologs

Genes (28):
Btk Cd79b Elk1 Fos Grb2 Hras Jun Lyn Map2k1 Map3k1 Mapk14 Mapk3 Mapk8 Nfatc2 Nfatc3 Nfatc4 Plcg1 Ppp3ca Ppp3cb Ppp3cc Prkca Prkcb Rac1 Raf1 Shc1
Sos1 Syk Vav1
